Set: chfr
Organism: Homo sapiens
Source: Harmonizome dataset GeneRIF Biological Term Annotations
Set type: biological term
Association: gene-biological term associations from literature-supported statements describing functions of genes
Measurement: association by literature curation
checkpoint with forkhead and ring finger domains, E3 ubiquitin protein ligase. This gene encodes an E3 ubiquitin-protein ligase required for the maintenance of the antephase checkpoint that regulates cell cycle entry into mitosis and, therefore, may play a key role in cell cycle progression and tumorigenesis. The encoded protein has an N-terminal forkhead-associated domain, a central RING-finger domain, and a cysteine-rich C-terminal region. Alternatively spliced transcript variants that encode different protein isoforms have been described. [provided by RefSeq, Mar 2014] (NCBI Entrez Gene Database, 55743)

Genes (18):
- PBK (PDZ binding kinase)
- USP7 (ubiquitin specific peptidase 7)
- HLTF (helicase like transcription factor)
- HDAC1 (histone deacetylase 1)
- CDH1 (cadherin 1)
- MAD2L1 (mitotic arrest deficient 2 like 1)
- LRP1 (LDL receptor related protein 1)
- DAXX (death domain associated protein)
- APLF (aprataxin and PNKP like factor)
- PLK1 (polo like kinase 1)
- CHFR (checkpoint with forkhead and ring finger domains)
- RUNX3 (RUNX family transcription factor 3)
- CXCL8 (C-X-C motif chemokine ligand 8)
- EGFR (epidermal growth factor receptor)
- PML (PML nuclear body scaffold)
- BNIP3 (BCL2 interacting protein 3)
- PARP1 (poly(ADP-ribose) polymerase 1)
- RELA (RELA proto-oncogene, NF-kB subunit)
